GO term: NURF complex
Species: Sus scrofa
Database: Gene Ontology annotations
Description: An ISWI complex that contains an ATPase subunit of the ISWI family (SNF2L in mammals), a NURF301 homolog (BPTF in humans), and additional subunits, though the composition of these additional subunits varies slightly with species. NURF is involved in regulation of transcription from TRNA polymerase II promoters.
Identifier: GO:0016589
Synonyms: nucleosome remodeling factor complex
Parent terms: is a ISWI-type complex
Aspect: cellular component
Evidence codes: IBA biological aspect of ancestor; IEA electronic annotation

Genes annotated directly (5):
- BACC1 (BPTF associated chromatin complex component 1): part of, IBA; IEA
- SMARCA5 (SWI/SNF related, matrix associated, actin dependent regulator of chromatin, subfamily a, member 5): part of, IEA
- RBBP7 (RB binding protein 7, chromatin remodeling factor): part of, IEA
- HMGXB4 (HMG-box containing 4): part of, IEA
- BPTF (bromodomain PHD finger transcription factor): part of, IEA; IBA
